geniculate ganglion TRPV1 neuron, peripheral nervous system
Homo sapiens, Human Reference Atlas ASCT+B tables

Located in: geniculate ganglion
Organ: peripheral nervous system
References: Sato (2017) https://doi.org/10.1159/000470835; https://doi.org/10.1159/000470835

Protein markers (1):
- TRPV1 (transient receptor potential cation channel subfamily V member 1)
